GO term: positive regulation of fertilization
Species: Bos taurus
Database: Gene Ontology annotations
Description: Any process that activates or increases the frequency, rate or extent of fertilization.
Identifier: GO:1905516
Synonyms: positive regulation of syngamy; up regulation of fertilization; up regulation of syngamy; up-regulation of fertilization; up-regulation of syngamy; upregulation of fertilization
Parent terms: is a regulation of fertilization; is a positive regulation of reproductive process
Regulates: positively regulates fertilization
Aspect: biological process
Evidence codes: IEA electronic annotation; ISS sequence or structural similarity

Genes annotated directly (3):
- CCDC87 (coiled-coil domain containing 87): involved in, IEA
- CFAP69 (cilia and flagella associated protein 69): involved in, IEA
- PRSS37 (serine protease 37): involved in, ISS; IEA
